# LINC01359

Organism: Homo sapiens
Source: Enrichr library lncHUB lncRNA Co-Expression
Set type: genes whose expression correlates most with the named gene across public RNA-seq samples
Resource: https://amp.pharm.mssm.edu/lnchub/

Genes (100):
- ZNF493 (zinc finger protein 493)
- BIRC6 (baculoviral IAP repeat containing 6)
- ZNF717 (zinc finger protein 717)
- BRWD1 (bromodomain and WD repeat domain containing 1)
- POU5F2 (POU domain class 5, transcription factor 2)
- LCOR (ligand dependent nuclear receptor corepressor)
- KCNRG (potassium channel regulator)
- AGO3 (argonaute RISC catalytic component 3)
- ZNF26 (zinc finger protein 26)
- GPR52 (G protein-coupled receptor 52)
- ZBTB37 (zinc finger and BTB domain containing 37)
- HELZ (helicase with zinc finger)
- ANKRD61 (ankyrin repeat domain 61)
- ZNF141 (zinc finger protein 141)
- CENPC (centromere protein C)
- TAS2R3 (taste 2 receptor member 3)
- GCNT7 (glucosaminyl (N-acetyl) transferase family member 7)
- PBOV1 (prostate and breast cancer overexpressed 1)
- ZNF852 (zinc finger protein 852)
- VPS13B (vacuolar protein sorting 13 homolog B)
- USF3 (upstream transcription factor family member 3)
- PROX2 (prospero homeobox 2)
- ARID1B (AT-rich interaction domain 1B)
- LNPEP (leucyl and cystinyl aminopeptidase)
- OR1L6 (olfactory receptor family 1 subfamily L member 6)
- TAS2R31 (taste 2 receptor member 31)
- N4BP2L2 (NEDD4 binding protein 2 like 2)
- ZC3H6 (zinc finger CCCH-type containing 6)
- TNRC6B (trinucleotide repeat containing adaptor 6B)
- ZNF81 (zinc finger protein 81)
- ZBTB20 (zinc finger and BTB domain containing 20)
- BDP1 (BDP1 general transcription factor IIIB subunit)
- SPDYE2B (speedy/RINGO cell cycle regulator family member E2B)
- SREK1 (splicing regulatory glutamic acid and lysine rich protein 1)
- RC3H1 (ring finger and CCCH-type domains 1)
- USP45 (ubiquitin specific peptidase 45)
- ZNF506 (zinc finger protein 506)
- ZNF782 (zinc finger protein 782)
- ATM (ATM serine/threonine kinase)
- ZNF546 (zinc finger protein 546)
- MYSM1 (Myb like, SWIRM and MPN domains 1)
- TRIM13 (tripartite motif containing 13)
- SPDYE16 (speedy/RINGO cell cycle regulator family member E16)
- HMBOX1 (homeobox containing 1)
- ZNF808 (zinc finger protein 808)
- TAS2R30 (taste 2 receptor member 30)
- SHPRH (SNF2 histone linker PHD RING helicase)
- BAZ2B (bromodomain adjacent to zinc finger domain 2B)
- CPLANE1 (ciliogenesis and planar polarity effector complex subunit 1)
- ANKRD36 (ankyrin repeat domain 36)
- VPS13A (vacuolar protein sorting 13 homolog A)
- HAPSTR1 (HUWE1 associated protein modifying stress responses)
- TYW5 (tRNA-yW synthesizing protein 5)
- NKTR (natural killer cell triggering receptor)
- ATXN3 (ataxin 3)
- SPDYE1 (speedy/RINGO cell cycle regulator family member E1)
- INO80D (INO80 complex subunit D)
- CCDC7 (coiled-coil domain containing 7)
- RNPC3 (RNA binding region (RNP1, RRM) containing 3)
- ASH1L (ASH1 like histone lysine methyltransferase)
- NHLRC2 (NHL repeat containing 2)
- KMT2C (lysine methyltransferase 2C)
- TAS2R19 (taste 2 receptor member 19)
- PLEKHA3 (pleckstrin homology domain containing A3)
- MAP3K2 (mitogen-activated protein kinase kinase kinase 2)
- C11orf65 (chromosome 11 open reading frame 65)
- KMT2A (lysine methyltransferase 2A)
- CHD9 (chromodomain helicase DNA binding protein 9)
- TAS2R50 (taste 2 receptor member 50)
- ZNF91 (zinc finger protein 91)
- NFAT5 (nuclear factor of activated T cells 5)
- PHC3 (polyhomeotic homolog 3)
- CARF (calcium responsive transcription factor)
- GDAP2 (ganglioside induced differentiation associated protein 2)
- MON2 (MON2 regulator of endosome-to-Golgi trafficking)
- TAS2R4 (taste 2 receptor member 4)
- SPDYE2 (speedy/RINGO cell cycle regulator family member E2)
- BLTP1 (bridge-like lipid transfer protein family member 1)
- MBD5 (methyl-CpG binding domain protein 5)
- USP34 (ubiquitin specific peptidase 34)
- PRSS48 (serine protease 48)
- SPATA31G1 (SPATA31 subfamily G member 1)
- ZNF484 (zinc finger protein 484)
- SMG1 (SMG1 nonsense mediated mRNA decay associated PI3K related kinase)
- TAS2R13 (taste 2 receptor member 13)
- VPS13C (vacuolar protein sorting 13 homolog C)
- CHD2 (chromodomain helicase DNA binding protein 2)
- UBN2 (ubinuclein 2)
- ANKAR (ankyrin and armadillo repeat containing)
- TAS2R46 (taste 2 receptor member 46)
- ZNF891 (zinc finger protein 891)
- OCLM
- CD160 (CD160 molecule)
- ANKRD36B (ankyrin repeat domain 36B)
- ADAM20 (ADAM metallopeptidase domain 20)
- KIAA0825 (KIAA0825)
- SPDYE5 (speedy/RINGO cell cycle regulator family member E5)
- NOTCH2NLA (notch 2 N-terminal like A)
- ZNF460 (zinc finger protein 460)
- ANKRD36C (ankyrin repeat domain 36C)
